developmental and epileptic encephalopathy 25
Homo sapiens, Alliance of Genome Resources disease annotations

A developmental and epileptic encephalopathy characterized by onset in early infancy of refractory seizures, global developmental delay with intellectual disability, persistent neurologic symptoms, and dental anomalies that has material basis in homozygous or compound heterozygous mutation in the SLC13A5 gene on chromosome 17p13.

Identifier: DOID:0080453
Synonyms: DEE25; developmental and epileptic encephalopathy 25 with amelogenesis imperfecta; early infantile epileptic encephalopathy 25; early infantile epileptic encephalopathy 25 with amelogenesis imperfecta; EIEE25; SLC13A5 citrate transporter disorder
Parent terms: is a early infantile epileptic encephalopathy; is a autosomal recessive disease; is a developmental and epileptic encephalopathy
Evidence codes: IAGP association of genotype and phenotype

Associated genes (1):
- SLC13A5 (solute carrier family 13 member 5): implicated, IAGP
